Disease: autosomal dominant cerebellar ataxia, deafness and narcolepsy
Species: Homo sapiens
Database: Rat Genome Database disease ontology annotations
Description: An autosomal dominant cerebellar ataxia that is characterized by ataxia, sensorineal deafness, narcolepsy with cataplexy, and dementia, has material basis in mutation in the DNMT1 gene.
Identifier: DOID:0050968
Synonyms: ADCADN; cerebellar ataxia, deafness, and narcolepsy
Parent terms: is a sensorineural hearing loss; is a autosomal dominant cerebellar ataxia; is a narcolepsy
Evidence codes: EXP inferred from experiment; IAGP association of genotype and phenotype

Genes annotated directly (1):
- DNMT1 (DNA methyltransferase 1): EXP from CTD; IAGP from ClinVar; IAGP from OMIM; 4 more
